Organism: Bos taurus
Source: Gene Ontology annotations
Aspect: molecular function
Evidence codes: IEA electronic annotation

Genes annotated directly (1):
- PSAP (prosaposin): enables, IEA

GO term: ganglioside GP1c binding
Binding to ganglioside GP1c.
Identifier: GO:1905577
Parent terms: is a carboxylic acid binding; is a ganglioside binding
